# regulation of cellular response to growth factor stimulus

Organism: Mus musculus
Source: Gene Ontology annotations
Aspect: biological process
Further genes annotated only to more specific terms: 332
Evidence codes: IEA electronic annotation; ISO sequence orthology

Any process that modulates the rate, frequency, or extent of a change in state or activity of a cell (in terms of movement, secretion, enzyme production, gene expression, etc.) as a result of a growth factor stimulus.

Genes annotated directly (2):
- Dmd (dystrophin, muscular dystrophy): involved in, ISO; IEA
- Ints9 (integrator complex subunit 9): involved in, IEA

Identifier: GO:0090287
Parent terms: is a regulation of response to stimulus
Regulates: regulates cellular response to growth factor stimulus
Child terms with annotated genes: regulation of BMP signaling pathway (107); regulation of vascular endothelial growth factor receptor signaling pathway (34); regulation of fibroblast growth factor receptor signaling pathway (32); regulation of neurotrophin TRK receptor signaling pathway (17); negative regulation of cellular response to growth factor stimulus (109); regulation of cellular response to vascular endothelial growth factor stimulus (33); regulation of cellular response to transforming growth factor beta stimulus (152); regulation of cell chemotaxis to fibroblast growth factor (6); regulation of cellular response to hepatocyte growth factor stimulus (1)
